Gene list: abnormality of the posterior segment of the eye
Species: Homo sapiens
Database: Harmonizome dataset HPO Gene-Disease Associations
Description: The posterior segment comprises the anterior hyaloid membrane and all of the optical structures behind it: the vitreous humor, retina, choroid, and optic nerve. (Human Phenotype Ontology, HP_0004329)
Link: http://compbio.charite.de/hpoweb/showterm?id=HP:0004329
Set type: phenotype
Association: gene-phenotype associations by mapping disease genes to disease phenotypes
Measurement: association by data aggregation

Genes (717):
APOE, CLIP2, BBS5, KIF7, TMEM237, RAB3GAP2, PEX6, MLX, BLOC1S3, BBS12, RAX2, POU1F1, PPT1, KDM6A, CTC1, ATOH7, NDUFS4, CNGA1, SH2B1, HESX1, KRT71, POMT1, NPHP4, OTX2, NPHP1,
ARVCF, SPG11, IDH3B, ATP1A2, ALDH3A2, APOC2, RBP4, EIF2B3, KRIT1, LRP5, TTR, TBX22, BMP4, EIF2B2, DOCK6, PEX14, HGSNAT, IGBP1, VSX2, TERT, RP2, COL4A1, NIPBL, HPS1, COX14,
C19orf12, TMEM231, CASR, LAMA1, ARX, PLA2G6, PROS1, AP3B1, KL, SDHD, LRAT, TPI1, FLNB, MFN2, MT-TW, NDUFS6, RBP3, PDE6G, UFD1, ZNF513, RAB28, GLA, CTLA4, SLC45A2, MTRFR,
MAP2K1, STAMBP, GPIHBP1, PROKR2, IFT27, SLC52A2, ERCC3, PEX11B, FBLN5, LZTFL1, CTSD, DNM1L, ADAM9, PRCD, DNM2, C1QTNF5, SLC29A3, COX6B1, WWOX, DUX4, PRDM5, IL12B, TNFRSF11B, ERCC8, CDHR1,
OPA3, B3GNT1, RHO, RAB3GAP1, MT-TL1, BCOR, CA4, SLC7A14, GABRD, FNBP4, WASHC5, COQ2, MEFV, B9D2, ERF, TMCO1, OAT, NDUFB9, MCOLN1, NR2E3, ZFYVE26, SLC25A15, PEX19, ABCD3, PTEN,
ADA2, RS1, PMM2, HEXB, NDUFAF1, MITF, CACNA1A, MMACHC, SETBP1, DPM2, NDUFS7, IFT172, NFIX, PEX7, PEX13, PRKAR1A, SACS, FLVCR1, GJA1, USH1G, SDHB, LIMK1, TBC1D7, SNAP29, MMUT,
COL2A1, PIGL, BBS10, MT-CO3, TPP1, MYO5A, LRP2, ARL2BP, PEX12, GATA2, KIZ, LAMB1, CTNNB1, NSD2, CCNQ, FLII, MKKS, CDH3, AKT1, SIL1, PDE6C, MT-TF, TMEM138, CLCNKB, CTNS,
FZD4, KLHL7, MYD88, MT-ND2, CST3, FKRP, OPA1, NUBPL, MT-ND5, ATXN7, BBS1, CRX, IQCB1, NDUFS1, TACO1, GJC2, GCDH, CACNA1F, IFT122, AUH, HADHA, ARSA, RRM2B, ENG, CHSY1,
BEST1, RP1, DNMT1, DKC1, AMACR, MOGS, NAGA, NDUFAF4, BCS1L, TINF2, PEX16, GNAT2, PDZD7, PIK3CA, MEF2C, CA2, WFS1, INPP5E, MED12, COL5A2, MPLKIP, ERBB3, CNNM4, TBX1, MBTPS2,
NDUFV2, RDH12, IFT140, COL9A1, PRPS1, PCARE, NOTCH3, TMEM126A, TCIRG1, CEP41, PITPNM3, OCRL, ZNF423, LIPH, CLN5, OFD1, TUBB, ABCC6, RLBP1, RET, DTNBP1, SMAD4, GNAS, FKTN, KLLN,
ATRX, PDSS1, PET100, ACTB, INVS, RPIA, HPS4, POLG, CLCN2, MAK, TYR, MT-ATP8, BBIP1, NUP62, GALNTL5, ERCC4, SOX2, FGF3, HCCS, CISD2, POLR3A, PDE6A, MTTP, BTD, FGFR1,
GALNT3, PRTN3, PGK1, ANTXR1, CLRN1, MLPH, CP, KCNJ13, HSD11B2, SLC38A8, NDUFA1, DDX11, P3H2, ASAH1, TOPORS, GMPPB, LARGE1, FAM161A, PEPD, ANKRD11, RD3, TFAP2A, SLC25A19, FSCN2, ANK1,
AGXT, HMX1, DYNC2I2, PTCH1, PLOD1, MFSD8, SDCCAG8, PEX3, CAPN5, TMEM216, SLC25A4, SKI, PHYH, RB1, SOX10, GUCA1A, HBB, PANK2, MC1R, TYRP1, MT-ND1, EDNRB, PEX26, PDE6D, TFG,
CHN1, FAM111A, AP1S2, COL18A1, ERCC5, NT5C2, FA2H, PLP1, TNFRSF11A, TRIM32, YAP1, UNC119, BCAP31, CRPPA, TNFSF11, MERTK, BBS2, CHD7, AIPL1, FXN, SAG, ACOX1, IDUA, SDHA, MAN2B1,
GDF2, TLR4, TULP1, MT-TS1, SLC12A6, IDS, LYST, KRAS, CACNA2D4, MT-TQ, IL11RA, GNPTAB, MTFMT, COX15, CLN3, ELP4, GTF2I, NEK2, PROM1, IL12RB2, COL5A1, SEMA4A, HPS6, PRRT2, LETM1,
ACTG1, MFRP, UCHL1, DHDDS, FOXRED1, COL9A3, CBS, TTC8, SURF1, NDUFV1, VCAN, NDUFA2, RPGRIP1L, CABP4, PRPF6, CFAP418, TSC2, PTF1A, CDKN2A, SMOC1, SUCLA2, DYNC2H1, TBC1D24, IMPG2, WDR19,
IMPDH1, ROM1, UBE3B, FRG1, PEX2, MGP, CERKL, RNF216, ELP1, GGCX, BRAF, RDH5, BAZ1B, TUBA8, SMCHD1, NRL, CYP4V2, GDF6, MTPAP, RPE65, TTC21B, NR4A2, GDF3, PRPF4, TRPM1,
CRYBA4, IL23R, GLB1, RAB27A, C4A, OCA2, CNGB1, NR2F1, VSX1, ERCC1, RBM10, RPGRIP1, STAT4, MT-TK, MT-CO2, LPL, MT-TH, EIF2B1, RIMS1, POT1, NBAS, TSC1, IL10, HEXA, ADGRV1,
DYNC2I1, GLI2, MT-CYB, NDUFS8, NPHP3, PRPF31, ST3GAL5, DDHD2, GP1BB, CREBBP, GNA11, SOST, FBN1, TCTN2, ALMS1, AAAS, APOB, PIEZO2, AHI1, KCNAB2, HARS1, RMRP, SLC52A3, OPN1MW, HPS5,
SCN8A, ACVRL1, IKBKG, RPS6KA3, TMEM114, EFEMP1, BBS4, PDE6B, CNGB3, RGR, SLC37A4, TUBB4A, SIX6, SOX3, SEMA3E, CHEK2, SLC35A2, TMEM67, PDHX, EXOSC3, TBL2, ATP6V0A2, CRYAB, FIG4, MT-TE,
EYS, NLRP3, NEU1, AMPD2, ATXN1, ZNF469, KIF11, SAT1, RXYLT1, TGFB1, IFT80, FH, JAG1, RPGR, FANCB, MT-ND6, PRPH2, TEAD1, B3GALNT2, KMT2D, NDUFS2, TRIM37, SALL4, KRT74, COX7B,
FGFR3, TWNK, CEP164, PRDM16, NHS, CASK, GUCA1B, MT-TP, FGFR2, CHM, POMGNT1, POMGNT2, RFC2, HLA-DPB1, GSS, NAA10, GUCY2D, BLOC1S6, WRN, SMPD1, STT3B, ASPA, ABCA4, VHL, ERCC2,
ZNF592, HSD17B4, COX20, NALCN, CLCN7, PROP1, RP9, NDUFA11, CDK4, COX10, ADAMTSL4, MT-ND4, SUMF1, TERC, ATP1A3, ACO2, RAB18, DPYD, ELN, RAI1, NF2, TSPAN12, NDUFAF2, MT-TS2, PAX3,
ELOVL4, TUB, PRPF3, ASXL1, ALDH1A3, MTO1, HSD17B10, NOD2, BBS7, NDUFB3, MT-CO1, B3GLCT, PCDH15, STUB1, PRPF8, TIMM8A, COL9A2, GATA3, SPG7, ALG3, GRN, HADHB, PNPLA6, GMPPA, DNAJC19,
TUBGCP6, TTPA, NDUFAF3, PDE6H, APC, NDUFS3, HLA-B, NDP, DPM1, L2HGDH, PCK1, LPAR6, OPN1LW, RECQL4, SCN1A, MVK, COL1A1, PEX10, CSPP1, PEX1, EBP, CYP7B1, PAX2, ACTA2, CDKN2D,
EPHA2, IMPG1, CRB1, GPR143, CDH23, MYO7A, POC1B, CIB2, USH1C, CLDN19, PCYT1A, SNX10, LCA5, TIMP3, PEX5, LRP4, ATXN2, SLC19A2, GNAQ, CEP290, KIF1B, NMNAT1, ERCC6, RAB23, EDN3,
COL11A1, SH3BP2, POMK, COA5, GALC, EIF2B4, ABHD12, G6PC1, CHST14, GTF2IRD1, MKS1, USH2A, NELFA, B9D1, COMT, WHRN, AGK, LHX4, ALG13, WDPCP, PROC, C12orf57, CDKN2B, NDUFA10, WNT3,
TREX1, MAP2K2, FLCN, BBS9, SALL1, NDUFA12, PSAP, PAX6, DHCR7, EPG5, PTPN22, CCDC22, CYP27A1, NDUFAF6, TSFM, CTSA, ETHE1, LHX3, EIF2B5, POMT2, SPATA7, ARL6, HIRA, TBC1D20, CC2D2A,
FGF23, TWIST1, TMEM98, NDUFA9, TP53, CLN6, VPS13B, PORCN, FASTKD2, SDHC, CAV1, IGFBP7, SNRNP200, NDUFAF5, OPN1SW, ATIC, HHAT
